Organism: Xenopus laevis
Source: Alliance of Genome Resources disease annotations
Evidence codes: IEA electronic annotation

Associated genes (2):
- gja1.L (gap junction protein alpha 1 L homeolog): implicated via orthology, IEA based on GJA1 (Hsa)
- gja1.S (gap junction protein alpha 1 S homeolog): implicated via orthology, IEA based on GJA1 (Hsa)

Further genes annotated to more specific terms (32):
anxa11.S optn.L anxa11.L pfn1.L col1a1.S vcp.S znf687.L pfn1.S hnrnpa2b1.S tnf.S pth1r.L tnf.L lrp4.S tnfrsf11b.L lrp5.L tnfrsf11b.S tbce.L vcp.L tnfrsf11a.S lrp4.L tnfrsf11a.L hnrnpa1.S hnrnpa1.L znf687.S ext1.L
col1a1.L optn.S sqstm1.L hnrnpa2b1.L pth1r.S egf.L ext1.S

Disease: hyperostosis
A bone remodeling disease that results in an abnormal growth of located in bone.
Identifier: DOID:205
Synonyms: Bone Hypertrophies; Bone Hypertrophy; Hyperostoses; hypertrophy of bone
Parent terms: is a bone remodeling disease
Child terms with annotated genes: sclerosteosis (2); Worth syndrome (1); exostosis (4); Caffey disease (3); Paget disease of bone (22)
